Organism: Dictyostelium discoideum
Source: Gene Ontology annotations
Aspect: cellular component
Evidence codes: EXP inferred from experiment; IBA biological aspect of ancestor; IDA direct assay; IEA electronic annotation; IMP mutant phenotype; ISS sequence or structural similarity

Genes annotated directly (24):
- abcG2 (ABC transporter G family protein): located in, IDA PMID:11719559
- alxA (ALG-2 interacting protein X): is active in, IDA PMID:15708561; IBA | located in, IEA
- comA (actin binding protein): located in, IDA PMID:8408201
- DDB_G0273473 (hypothetical protein): is active in, IBA | located in, ISS; IEA
- DDB_G0273559 (hypothetical protein): is active in, IBA | located in, ISS; IEA
- ptpC (phosphotyrosine phosphatase ptp3): located in, IDA (existence overlaps cellular response to stress) PMID:10207040
- rab14 (Rab GTPase): located in, EXP PMID:12186956; EXP PMID:8898366; IEA
- rab24 (Rab GTPase): is active in, IBA | located in, IEA
- rab2A (Rab GTPase): colocalizes with, IDA PMID:25157910
- rab5A (Rab GTPase): located in, IMP PMID:41852341
- rab7A (Rab GTPase): located in, IDA PMID:41852341
- rhgA (Rh-like protein/ammonium transporter): located in, IDA PMID:16478785
- rpkA (G-protein-coupled receptor family protein): located in, IDA PMID:17481898
- syn7A (syntaxin 7): located in, IDA PMID:10978342; IDA PMID:12175335
- syn7B (hypothetical protein): located in, ISS PMID:12175335
- syn8A (syntaxin 8): located in, IDA PMID:12175335
- vamp7A (longin domain-containing protein): is active in, IBA | located in, IDA PMID:12175335; IEA
- vamp7B (longin domain-containing protein): is active in, IBA | located in, IDA PMID:19692567; IEA
- vps11 (7-fold repeat in clathrin and VPS proteins repeat-containing protein): is active in, IBA | located in, IEA
- vps16 (hypothetical protein): is active in, IBA | located in, IEA
- vps26l (vacuolar protein sorting-associated protein 26 family protein): is active in, IBA | located in, ISS; IEA
- vps32 (SNF7 family protein): located in, IDA PMID:15708561
- vps4 (AAA ATPase domain-containing protein): is active in, IBA | located in, ISS
- vti1A (v-SNARE family protein): located in, IDA PMID:12175335

Genes annotated directly: is active in, IBA (16):
- epnA (hypothetical protein)
- DG1039 (MPN/PAD-1 domain-containing protein)
- vps26 (vacuolar protein sorting-associated protein 26)
- DDB_G0288569 (hypothetical protein)
- DDB_G0268820 (hypothetical protein)
- atp9b (ATPase, class II, type 9B)
- DDB_G0293128 (hypothetical protein)
- vps18 (7-fold repeat in clathrin and VPS proteins repeat-containing protein)
- vps29 (metallophosphoesterase domain-containing protein)
- pikE (phosphatidylinositol 3-kinase)
- DDB_G0288175 (hypothetical protein)
- DDB_G0280813 (FYVE-type zinc finger-containing protein)
- DDB_G0283355 (hypothetical protein)
- commd1 (COMM domain-containing protein 1)
- DDB_G0283825 (hypothetical protein)
- rab1C (Rab GTPase)

Genes annotated directly: located in, IEA (6):
- pip5k3 (1-phosphatidylinositol-3-phosphate 5-kinase)
- DDB_G0276133 (hypothetical protein)
- DDB_G0272202 (C2H2-type zinc finger-containing protein)
- lvsB (BEACH domain-containing protein)
- vps28 (vacuolar protein sorting 28 family protein)
- vps37 (Modifier of rudimentary family protein)

Further genes annotated to more specific terms (177):
ap3s1, DDB_G0273579, DDB_G0268686, DDB_G0271806, DDB_G0295483, rasG, vps15, amtC, rasB, DDB_G0279649, vacA, DDB_G0275889, DDB_G0286699, DDB_G0287875, wdr91, DDB_G0292610, rabK1, apm4, ap3b-2, gxcB, limD1, vps20, DDB_G0284213, racF1, vacB,
DDB_G0279059, lmpA, DDB_G0268116, DDB_G0285655, amtA, vps41, vps55, Dd5P4, vps25, vps13A, rabK2, DDB_G0293284, DDB_G0289943, gol, ampA, DDB_G0268424, vps46, acaA, DDB_G0273467, DDB_G0283229, DDB_G0275337, vps33, rab21, vps8, DDB_G0270284,
nsfA, DDB_G0282017, vps13E, DDB_G0269332, ap3d1, DDB_G0286065, DDB_G0276395, rabJ, dynE, DDB_G0279509, DDB_G0284763, p80, DDB_G0288977, adcA, limC, DDB_G0283369, gefF, yipf1, spiA, ap3b-1, vatB, litaf, mmgt, DDB_G0270428, DDB_G0292878,
DDB_G0285711, forC, myoB, vps22, mapbpip, DDB_G0277133, DDB_G0292694, vps45, cpras2, DDB_G0284973, atg6A, fam45, DDB_G0275795, DDB_G0274261, DDB_G0280481, DDB_G0291141, trappc10-2, DDB_G0282067, vasP, vatM, dlpA, DDB_G0288589, DDB_G0273951, DDB_G0272999, rabL,
DDB_G0276221, dnajc13, DDB_G0281891, DDB_G0278643, vps36, DDB_G0283271, cpnA, ykt6, ctsD, mrrA, vatC, atg6B, pikB, rabN2, DDB_G0293570, DDB_G0270062, vps13F, DDB_G0285113, nramp1, rab11A, rabN1, DDB_G0289755, DDB_G0272600, rab7B, DDB_G0282055,
DDB_G0290971, vps2A, DDB_G0288323, rabK3, amtB, DDB_G0276007, DDB_G0286707, tsg101, rab5B, DDB_G0285901, vps35, DDB_G0279493, sibA, DDB_G0282233, rabM, DDB_G0294571, DDB_G0285439, rab4, DDB_G0276227, nxnA, tmem50, carA-2, DDB_G0279033, DDB_G0292506, rabP,
DDB_G0282575, DDB_G0289833, vps24, vps13D, DDB_G0287445, apm3, tipC, DDB_G0280921, DDB_G0272192, carA-1, vps60, DDB_G0289233, lvsG, dymA, vps13B, fcsA, vta1, DDB_G0274803, vps5, vps2B, trappc2, elmoE, trappc10-1, trappc2l, DDB_G0272550,
cap, DDB_G0276239

GO term: endosome
A vacuole to which materials ingested by endocytosis are delivered.
Identifier: GO:0005768
Parent terms: is a cytoplasmic vesicle; part of endomembrane system
Child terms with annotated genes: early endosome (35); late endosome (68); endosome membrane (83); CORVET complex (4); endolysosome (10); ESCRT complex (14); pinosome (30); recycling endosome (18); tubular endosome (1); TRAPPII protein complex (8)
